Telencephalon Hypoplasia MP:0000785
Mus musculus, Enrichr library MGI Mammalian Phenotype Level 4 2024

Set type: genes associated with a phenotype
Resource: http://www.informatics.jax.org/

Genes (9):
B9d1, Intu, Mycn, Chmp1a, Dmrta2, Mdm4, Lias, Pax6, Id4
